Picornaviridae Infections
Mus musculus, Rat Genome Database disease ontology annotations

Virus diseases caused by the PICORNAVIRIDAE.

Identifier: DOID:9003470
Synonyms: Picornaviridae Infection; Picornavirus Infection; Picornavirus Infections
Parent terms: is a RNA Virus Infections
Child terms with annotated genes: Cardiovirus Infections (7); Enterovirus Infections (58)
Evidence codes: IEP expression pattern; IMP mutant phenotype; ISO sequence orthology

Genes annotated directly (7):
- Ccl11 (C-C motif chemokine ligand 11): IMP PMID:20644177
- Cd1d1 (CD1d1 antigen): IMP PMID:16809320 | treatment, IMP PMID:19949077
- Il13 (interleukin 13): IEP PMID:19748999
- Il25 (interleukin 25): IEP PMID:25273095; ISO PMID:25273095
- Muc5ac (mucin 5, subtypes A and C, tracheobronchial/gastric): IEP PMID:19748999 | severity, ISO PMID:20525715
- Tnf (tumor necrosis factor): IEP PMID:19748999
- Tslp (thymic stromal lymphopoietin): IEP PMID:26100084; IEP PMID:28701507

Further genes annotated to more specific terms (60):
Dnm1l Cd274 Slc22a4 Ace2 Eif2ak2 Pdcd1 Alox5 Slc22a5 St3gal4 Il1rn Tnfsf8 Cdhr3 Cxcl10 Tlr2 Cx3cl1 Cast Xrcc1 Mir146 Actb St3gal1 Siva1 Il10 Defb3 Tlr7 Il4
Gpx1 Slc22a3 Alox5ap Ctla4 Cyp1a1 Pde12 Cxcr2 Mgat5 Il1b Rnasel Cxcl3 Cxcl1 Tlr9 Defb4 Ren1 Tlr4 Cxcl15 Cyp2c38 Ifna2 Ifnar1 Ace Pvr Il6 Tnfrsf1a Tlr8
Il33 Btk Prdx5 Cxcl5 Mx1 Pdcd1lg2 Cog5 Tnfsf9 Cog1 Il1a
